Gene list: positive regulation of phosphorylation
Species: Homo sapiens
Database: Harmonizome dataset GO Biological Process Annotations 2023
Description: Any process that activates or increases the frequency, rate or extent of addition of phosphate groups to a molecule. (Gene Ontology, GO_0042327)
Link: http://amigo.geneontology.org/amigo/term/GO_0042327
Set type: biological process
Association: gene-biological process associations from curated gene annotations
Measurement: association by literature curation

Genes (232):
ABL1, ACVR2A, ADAM17, ADIPOQ, ADTRP, AGER, AKR1B1, AKT1, AKT2, AKTIP, ALK, AMH, ANG, ANGPT1, APP, ARRB1, ATG14, AURKB, AXIN1, AXIN2, AXL, BCL10, BIRC5, BMP2, BMP4,
BRAT1, BTBD10, C3, CAMKK2, CARD14, CCL5, CCNA2, CCND1, CCND2, CCND3, CD4, CD40, CD74, CDCA8, CDK2AP1, CDKN1A, CHRNA7, CIB1, CIMAP3, CLDN19, CLDN3, CLIP3, CRKL, CSF1R, CSNK1D,
CSRP3, DAB2, DAXX, DDR1, DDR2, DHX34, DRD4, DSCAM, DSTYK, DVL2, DVL3, EFNA1, EFNA5, EGF, EGFR, ENG, EPHA1, EPHA2, EPHB4, ERBB2, ERBB3, ERBB4, EREG, ERP29, F2,
FAM20A, FAS, FAXDC2, FBH1, FGF1, FGF10, FGF16, FGF17, FGF18, FGF19, FGF2, FGF20, FGF21, FGF22, FGF23, FGF3, FGF4, FGF5, FGF6, FGF8, FGF9, FGFR1, FGFR2, FGFR3, FGFR4,
FLCN, FLOT1, FLT1, FLT3, FLT4, FMR1, FNIP1, FPR2, FXR1, FXR2, FZD7, GAS6, GLMN, GPER1, GPNMB, HDAC3, HGF, HLA-DRB1, HRAS, HSP90AA1, IGF1R, IGF2, IL1B, IL34, ILK,
INCENP, INSR, INSRR, IRGM, ITGA6, ITGB3, ITLN1, KCTD20, KDR, KNDC1, KRAS, LEP, LEPR, LIMCH1, LIMK2, LRRK2, LTK, LYN, MAPK3, MARCO, MAVS, MERTK, MET, MMP9, MOB1A,
MOB1B, MOB2, MOB3A, MOB3B, MOB3C, MRE11, MST1R, MT3, MUSK, MYDGF, NBN, NCKAP1L, NELL1, NIBAN1, NKX3-1, NPTN, NTRK1, NTRK2, NTRK3, ODAM, P2RY1, PAK1, PDGFRA, PDGFRB, PECAM1,
PELI2, PGF, PIK3R3, PIN1, PINK1, PLAUR, PPIA, PROM2, PSEN1, PTGES3, PTK2, RAC1, RACK1, RAD50, RALB, RALBP1, RAP2A, RARRES2, RASGRP1, RB1CC1, RELN, RET, RIPK1, ROCK2, ROR1,
ROR2, ROS1, RSPO1, RYK, SDCBP, SEMA4D, SIRT1, SLCO3A1, SOX9, STK4, TBX1, TEK, TESK1, TFRC, TGFB1, THBS1, THPO, TIE1, TMEM119, TNF, TNIK, TREM2, TYRO3, VAC14, VEGFA,
VEGFB, VEGFC, VEGFD, WDFY2, WNT3A, ZNF16, ZNF622
